Organism: Homo sapiens
Source: Orphanet rare diseases and associated genes

Associated genes (1):
- ATXN7 (ataxin 7): disease-causing germline mutation(s), PMID:20301317

Disease: Spinocerebellar ataxia type 7
An autosomal dominant cerebellar ataxia type II that is characterized by progressive ataxia, motor system abnormalities, dysarthria, dysphagia and retinal degeneration leading to progressive blindness.
Identifier: ORPHA:94147
Parent terms: is a Autosomal dominant cerebellar ataxia type II; is a Supranuclear eye movement disorder
